Gene list: GOBP_NEGATIVE_REGULATION_OF_FERROPTOSIS
Species: Homo sapiens
Database: MSigDB 2026.2.Hs, GO biological process
Description: negative regulation of ferroptosis
Exact source: GO:0110076

Members (21):
ACLY ADGRG1 AIFM2 ALDH7A1 CAMK2A EGLN3 FOXA2 FTH1 GPX4 GSTP1 HMOX1 KAT2B NFE2L2 NQO1 PRKAA1 PSAT1 SC5D SLC25A1 SLC7A11 SQSTM1 USP18
